calcium ion homeostasis
Drosophila melanogaster, Gene Ontology annotations

Any process involved in the maintenance of an internal steady state of calcium ions within an organism or cell.

Identifier: GO:0055074
Synonyms: regulation of calcium ion concentration
Parent terms: is a monoatomic cation homeostasis; is a inorganic ion homeostasis
Child terms with annotated genes: intracellular calcium ion homeostasis (50)
Aspect: biological process
Evidence codes: IBA biological aspect of ancestor; IMP mutant phenotype

Genes annotated directly (4):
- Cib2 (Calcium and integrin binding family member 2): involved in, IMP PMID:23023331; IBA
- Nmdar1 (NMDA receptor 1): involved in, IMP PMID:15823532
- Psn (Presenilin): involved in, IBA
- wfs1 (wolfram syndrome 1): involved in, IBA

Further genes annotated to more specific terms (50):
- CG13223 (uncharacterized protein)
- CG1840 (uncharacterized protein)
- Calx (Na/Ca-exchange protein)
- Dop1R2 (Dopamine 1-like receptor 2)
- emei (emei)
- Itpr (Inositol 1,4,5,-trisphosphate receptor)
- Nckx30C (Nckx30C)
- Trpgamma (Transient receptor potential cation channel gamma)
- SPoCk (Secretory Pathway Calcium atpase)
- BI-1 (Bax Inhibitor-1)
- trp (transient receptor potential)
- Cpn (Calphotin)
- MICU3 (Mitochondrial calcium uptake 3)
- Seipin (seipin)
- anne (anne boleyn)
- MCU (Mitochondrial calcium uniporter)
- CG17167 (uncharacterized protein)
- MICU1 (Mitochondrial calcium uptake 1)
- DAT (Dopamine transporter)
- CG10470 (uncharacterized protein)
- Trpml (Transient receptor potential cation channel, mucolipin)
- SERCA (Sarco/endoplasmic reticulum Ca(2+)-ATPase)
- up (upheld)
- CG12061 (uncharacterized protein)
- scaf6 (SR-related CTD associated factor 6)
- CG4704 (uncharacterized protein)
- THADA (THADA)
- CG6230 (uncharacterized protein)
- CG42542 (uncharacterized protein)
- PMCA (plasma membrane calcium ATPase)
- CG17593 (uncharacterized protein)
- Oamb (Octopamine receptor in mushroom bodies)
- RyR (Ryanodine receptor)
- CG14744 (uncharacterized protein)
- CG5348 (uncharacterized protein)
- CG42638 (uncharacterized protein)
- Dop1R1 (Dopamine 1-like receptor 1)
- trpl (transient receptor potential-like)
- SelG (Selenoprotein G)
- zyd (zydeco)
- sesB (stress-sensitive B)
- CG14743 (uncharacterized protein)
- EMRE (Essential MCU regulator)
- Pdzd8 (PDZ domain containing 8)
- CG12376 (uncharacterized protein)
- Stim (Stromal interaction molecule)
- CG1090 (uncharacterized protein)
- CG11367 (uncharacterized protein)
- Asph (Aspartyl beta-hydroxylase)
- CG33932 (uncharacterized protein)
